Hematopoietic stem progenitor cell(HSPC), Brain
Mus musculus, CellMarker 2.0

Papers: Benchmarking atlas-level data integration in single-cell genomics. Nature methods 2021 (PMID 34949812)
Tissue: Brain
Condition: normal

Marker genes (4):
- Prom1 (prominin 1): experiment (PMID 34949812)
- Procr (protein C receptor, endothelial): experiment (PMID 34949812)
- Cd34 (CD34 antigen): experiment (PMID 34949812)
- Hoxb5 (homeobox B5): experiment (PMID 34949812)
